Organism: Sus scrofa
Source: Gene Ontology annotations
Aspect: cellular component
Evidence codes: IBA biological aspect of ancestor

Genes annotated directly (2):
- LOC102158609 (phosphoethanolamine/phosphocholine phosphatase): is active in, IBA
- PHOSPHO1 (phosphoethanolamine/phosphocholine phosphatase 1): is active in, IBA

Further genes annotated to more specific terms (75):
HAS2, FASLG, SCNN1G, PROM2, FN1, RAB4A, PMEL, PKD1, NAGLU, RAB5B, CD9, AHNAK, APOA1, RAB11A, HSPA8, NSUN2, SCNN1B, CD63, YBX1, ALDOA, HEXD, DICER1, CD81, AQP2, CD86,
SORD, LOC100521743, ADAM15, CA4, APOA5, TFRC, DEFB4A, EPCIP, ARRDC1, CD47, BAG6, GARS1, SLC12A3, AP3B1, SNAPIN, XPNPEP2, ACE, EGF, AQP1, HSPA4, GPRC5D, AOC1, SRI, SERPINE1, VASN,
PKHD1, APOE, ACY1, H2AC6, SLC2A4, ICAM1, SCNN1A, APOA4, ANXA1, HSPD1, GPRC5A, RHOA, GPRC5B, SNX18, RAP2B, ITGA2B, PLAA, CD274, SERPINA5, ABCB6, SLC9A3, TMEM98, LAMP2, ACTG1, PROM1

GO term: extracellular membrane-bounded organelle
Organized structure of distinctive morphology and function, bounded by a lipid bilayer membrane and occurring outside the cell.
Identifier: GO:0065010
Synonyms: extracellular membrane-enclosed organelle
Parent terms: is a membrane-bounded organelle; is a extracellular organelle
Child terms with annotated genes: extracellular vesicle (77)
